Organism: Homo sapiens
Source: Harmonizome dataset GeneSigDB Published Gene Signatures
Set type: PubMedID
Association: gene-PubMedID associations by PubMedID of publication reporting gene signature
Measurement: association by data aggregation

Genes (16):
BUB1 BUB1B CDC7 NEK2 MELK CDK1 AURKA PLK1 PLK4 SRPK1 TTK MASTL PBK AURKB VRK1 CHEK1

Gene set: 18245477-Table1
Study: PMID:18245477
Link: http://genesigdb.org/genesigdb/signaturedetail.jsp?signatureId=18245477-Table1
